retinoic acid receptor binding
Mus musculus, miEAA, miRPathDB GO Molecular function mature

microRNAs (12):
- mmu-let-7a-5p
- mmu-miR-135a-5p
- mmu-miR-135b-5p
- mmu-miR-23a-3p
- mmu-miR-23b-3p
- mmu-miR-34c-5p
- mmu-miR-449a-5p
- mmu-miR-449b
- mmu-miR-449c-5p
- mmu-miR-511-5p
- mmu-miR-532-5p
- mmu-miR-582-5p
